pit
Homo sapiens, Harmonizome dataset GeneRIF Biological Term Annotations

Set type: biological term
Association: gene-biological term associations from literature-supported statements describing functions of genes
Measurement: association by literature curation

Genes (21):
AP2B1, BRAF, CD4, CDH1, CLTA, CLTB, CLTC, CTNNB1, DRD2, DRD3, F2, FGF2, GSDMA, LMO1, MKI67, RUNX3, SLC20A1, SLC20A2, STAB2, TGFB1, TP53
